# ALEXIDINE HYDROCHLORIDE

Organism: Homo sapiens
Source: Harmonizome dataset DGIdb Drug Targets 2026
Set type: drug
Association: protein-drug associations by data aggregation and curation
Measurement: association by data aggregation

Genes (17):
- TMPRSS15 (transmembrane serine protease 15)
- HKDC1 (hexokinase domain containing 1)
- ATG4B (autophagy related 4B cysteine peptidase)
- UBE2N (ubiquitin conjugating enzyme E2 N)
- PLA2G1B (phospholipase A2 group IB)
- USP2 (ubiquitin specific peptidase 2)
- TLR9 (toll like receptor 9)
- APAF1 (apoptotic peptidase activating factor 1)
- GLS (glutaminase)
- WRN (WRN RecQ like helicase)
- HSP90AA1 (heat shock protein 90 alpha family class A member 1)
- POLH (DNA polymerase eta)
- FEN1 (flap structure-specific endonuclease 1)
- USP1 (ubiquitin specific peptidase 1)
- ATXN2 (ataxin 2)
- IDH1 (isocitrate dehydrogenase (NADP(+)) 1)
- KDM4A (lysine demethylase 4A)

Link: https://dgidb.org/results?searchType=drug&searchTerms=ALEXIDINE HYDROCHLORIDE
